Transcription factor: EPAS1 (endothelial PAS domain protein 1)
Species: Homo sapiens
Database: ChEA3 tissue library, circulatory
Content: genes co-expressed with the factor in samples of this tissue

Co-expressed genes (300):
KCTD12, AQP5, SLCO2A1, WWTR1, FLI1, CPNE5, ADAMTS18, LDB2, EEF1A1P12, HIP1, GATA3, MIMS3P, GRIK5, DEGS2, EMCN, RPL5P27, EEF1A1P33, MYRIP, EEF1A1P29, RP11-183G22.1, PCDH17, RFK, SOX13, RPL13P12, EEF1A1P22,
RP11-296A18.5, PIK3C2B, RPL5P9, EEF1A1P19, EEF1A1P38, NPR1, TSPAN18, PBX2, RPL36A-HNRNPH2, RPL5P18, BCAM, EEF1A1P24, EIF4BP7, ALDH3A1, EIF4BP2, AIF1L, TLE3, RPL7P26, RP11-219G10.1, ELK3, GS1-184P14.2, JPH4, NR2F2, RPL23AP63, ST8SIA6,
CYYR1, ZBED3, SLC6A6, EFCC1, CIMAP3, RPS2P35, RP11-10D7.5, WDR45BP1, EEF1A1P13, BDH2P1, CROT, ZNF467, HNRNPA1P12, EEF1A1P9, RPL12P15, HNRNPA1P34, EEF1A1P25, RALGAPA2, RPS15AP5, RPS4XP22, SERPINH1P1, ZNF423, EEF1A1P4, GPR146, RP11-342F17.1,
RP11-144C15.2, RPL5P5, AC016894.1, FTH1P7, RP11-771F20.1, HOXA10-HOXA9, NHSL2, NYNRIN, MTND6P22, RP4-738P11.3, RP11-553P9.1, RP11-112J1.1, JAG2, RP11-159H3.1, SNX19P3, RPS6KA2, TPT1P11, EEF1A1P28, RP5-1057J7.1, FTH1P16, INO80B-WBP1, STOM, TSPAN11, SELENON, EEF1GP3,
FAM78A, CEP68, CNN2P4, TPT1P12, FXYD6, MTCO1P2, EIF3LP3, RP11-286H14.4, ACTN4P1, RP11-9L18.2, KMT5AP1, JCAD, RPL29P12, ALDH1A2, AP000281.1, SOX2, RP11-568J23.1, LINGO1, REC8, MTMR10, BGN, RPL29P3, PLTP, PDLIM1P1, AC000089.3,
RP1-292B18.1, LAP3P2, RP11-58A17.2, RPL21P4, BRD3, TSPAN5, LPCAT2, RPL29P7, HNRNPA1P61, PRICKLE1, CTD-2576F9.1, RP4-595K12.1, UBE2R2, RP11-104D3.2, FBXL7, RPL5P30, GAPDHP46, MEX3A, SNX19P2, RP4-706A16.3, RPL10P1, EMID1, RPSAP45, CIC, RP11-476B13.2,
TMC7, RP11-680G24.4, RP11-685B14.1, USP51, NID1, MKNK2, CRACDL, ADAMTS7P1, RPL7AP34, RPL17P26, CPLX1, RPL19P20, CALCRL, RPS2P48, ADGRA2, DLL1, RPL5P29, HOMER3, DAB2IP, RNASE1, GDPD5, NRP2, RPS4XP2, RPL3P7, HOXA11,
ACKR4, RP11-432F4.2, ADCY4, EBF4, CTD-2013N17.1, ST3GAL2, GAPDHP67, RAD23BP1, CTC-281F24.2, PABPC1P10, FIGNL2, ACTG1P15, FOXB1, CMIP, GS1-257G1.1, MID2, BTF3P13, RP11-475C16.1, RPL21P9, HNRNPA1P65, PDLIM1, ITGA10, TRAF7, PRCP, RPL9P7,
PPP1R14BP2, BANF1P3, C17orf58, AC092569.2, SOX4, PLSCR4, EIF3CL, LEPR, GOLGA7B, RPL10AP6, RPSAP29, AR, SLC5A10, DYRK1B, KLHL13, RPL7P11, NFIC, HLA-K, RP11-439L8.2, EIF4BP9, CRTAC1, GDF3, HNRNPA1P69, AQP1, RPL7AP8,
WWC3, TRIM5, EEF1A1P7, BTF3P12, RPL7P59, PIK3R3, BFSP1, CTB-50L17.2, ITGB4, RAMP2, ADGRL1, RPS26P31, RP11-193H5.2, MLXIP, HNRNPA1P56, ZMAT3, RPL7P12, GAPDHP63, RP11-7D5.2, EEF1A1P11, RP1-228H13.2, RPL7P47, VWFP1, RPSAP18, RGS12,
RPLP0P6, RUNX1T1, MTND6P4, RP11-326E7.1, NXN, RPL7AP58, GS1-44D20.1, NACA2, HNRNPA1P21, RP11-24H1.1, CFL1P2, RP11-706O15.8, CTTNBP2NL, RPL4P3, CTNNA1P1, NFATC1, RP11-745A24.2, RP11-520P18.1, GRAMD1B, ZNF362, CYP27A1, GAPDHP25, SLC35E2B, DENND5B, RP11-396M11.1,
MAPRE2, CAVIN2, MANSC1, TSPAN9, FAM120A2P, RPL21P75, PACS2, EEF1GP8, RPL7AP6, RPS4XP13, RPL7P36, EEF1A1P34, LDLRAD3, PCDHGB7, RP11-14C10.2, TPT1P5, RPL13P, ZKSCAN1, ORAI2, CTC-260F20.3, HSPA2, TKT, RP11-1029M24.1, RPL23AP57, ACTG1P16
